3-mercaptopyruvate sulfurtransferase activity
Aspergillus nidulans FGSC A4, Gene Ontology annotations

Catalysis of the reaction: 2-oxo-3-sulfanylpropanoate + [thioredoxin]-dithiol = [thioredoxin]-disulfide + hydrogen sulfide + pyruvate + H+. Note that 2-oxo-3-sulfanylpropanoate is also known as 3-mercaptopyruvate.

Identifier: GO:0016784
Synonyms: 3-mercaptopyruvate sulphurtransferase activity; mercaptopyruvate sulfurtransferase activity
Parent terms: is a sulfurtransferase activity
Aspect: molecular function
Evidence codes: IBA biological aspect of ancestor

Genes annotated directly (1):
- ANIA_10395 (sulfurtransferase): enables, IBA
